Organism: Mus musculus
Source: miEAA, Cellular miRNAome Highly expressed mature

microRNAs (11):
mmu-miR-10a-5p, mmu-miR-125a-5p, mmu-miR-99b-5p, mmu-miR-125b-5p, mmu-miR-191-5p, mmu-miR-222-3p, mmu-miR-127-3p, mmu-miR-92a-3p, mmu-miR-22-3p, mmu-let-7c-5p, mmu-miR-100-5p

microRNA set: Highly expressed in Nucleus pulposus cell
